Organism: Caenorhabditis elegans
Source: Gene Ontology annotations
Aspect: cellular component
Evidence codes: IBA biological aspect of ancestor; IDA direct assay; IEA electronic annotation; IPI physical interaction; ISS sequence or structural similarity

Genes annotated directly (8):
- arid-1 (AT-rich interactive domain-containing protein arid-1): part of, ISS
- cbp-1 (Protein cbp-1): part of, IPI PMID:19521535
- cep-1: part of, IPI PMID:19521535
- egl-46: part of, IBA
- lin-37 (uncharacterized protein): part of, IEA
- lin-53 (putative histone-binding protein lin-53): part of, IDA PMID:17075059
- lin-9 (Protein lin-9): part of, IEA
- prmt-5 (Protein arginine N-methyltransferase 5): part of, IPI PMID:19521535

Further genes annotated to more specific terms (9):
- dpl-1
- drap-1
- dro-1 (Protein Dr1)
- efl-1 (E2F/DP family winged-helix DNA-binding domain-containing protein)
- let-418 (Protein let-418)
- lin-1 (ETS domain-containing protein)
- lin-35 (Retinoblastoma-like protein homolog lin-35)
- lin-52 (Protein lin-52)
- lin-54 (CRC domain-containing protein;Protein lin-54)

GO term: transcription repressor complex
A protein complex that possesses activity that prevents or downregulates transcription.
Identifier: GO:0017053
Synonyms: transcription factor inhibitor complex; transcriptional repressor complex
Parent terms: is a transcription regulator complex
Child terms with annotated genes: RNA polymerase II transcription repressor complex (12)
